respiratory chain complex III
Xenopus tropicalis, Gene Ontology annotations

A protein complex that transfers electrons from ubiquinol to cytochrome c and translocates two protons across a membrane. The complex contains a core structure of three catalytic subunits: cytochrome b, the Rieske iron sulfur protein (ISP), and cytochrome c1, which are arranged in an integral membrane-bound dimeric complex; additional subunits are present, and vary among different species.

Identifier: GO:0045275
Synonyms: complex III; cytochrome bc(1) complex; cytochrome bc1 complex; ubiquinol-cytochrome c oxidoreductase complex; ubiquinol-cytochrome-c reductase complex
Parent terms: is a cytochrome complex; is a respiratory chain complex; is a transmembrane transporter complex; is a oxidoreductase complex
Aspect: cellular component
Evidence codes: IBA biological aspect of ancestor; IEA electronic annotation

Genes annotated directly (3):
- uqcr10 (ubiquinol-cytochrome c reductase, complex III subunit X): part of, IEA
- uqcrb (ubiquinol-cytochrome c reductase binding protein): part of, IBA
- uqcrc1 (ubiquinol-cytochrome c reductase core protein 1): part of, IEA

Genes annotated directly: part of, IEA; IBA (6):
cyc1, mt-cyb, uqcrc2, uqcrfs1, uqcrh, uqcrq
